Diffuse cerebral and cerebellar atrophy-intractable seizures-progressive microcephaly syndrome
Homo sapiens, Orphanet rare diseases and associated genes

A rare, genetic, central nervous system malformation syndrome characterized by congenital, progressive microcephaly, neonatal to infancy-onset of severe, intractable seizures, and diffuse cerebral cortex and cerebellar vermis atrophy with mild cerebellar hemisphere atrophy, associated with profound global developmental delay. Hypotonia or hypertonia with brisk reflexes, variable dysmorphic facial features, ophthalmological signs (cortical visual impairment, nystagmus, eye deviation) and episodes of sudden extreme agitation caused by severe illness may also be associated.

Identifier: ORPHA:404437
Parent terms: is a Syndrome with microcephaly as a major feature; is a Cerebral malformation with epilepsy

Associated genes (1):
- QARS1 (glutaminyl-tRNA synthetase 1): disease-causing germline mutation(s) (loss of function), PMID:24656866
